HP_ABNORMALITY_OF_RENIN_ANGIOTENSIN_SYSTEM
Homo sapiens, MSigDB 2026.2.Hs, Human Phenotype Ontology

Abnormality of renin-angiotensin system. An abnormality of the renin-angiotensin system. [https://orcid.org/0000-0002-0736-9199]

Exact source: HP:0000847

Members (58):
AAAS, AIRE, ARMC5, AVPR2, BSND, CACNA1D, CACNA1H, CASR, CDKN1B, CDKN2A, CDKN2B, CLCN2, CLCNKA, CLCNKB, CTNNB1, CYP11A1, CYP11B1, CYP11B2, CYP17A1, GMPPA, GNAS, H6PD, HSD11B1, HSD11B2, HSD3B2,
INSR, KCNJ1, KCNJ10, KCNJ16, KCNJ2, KCNJ5, KDM1A, MAGED2, MC2R, MEN1, MRAP, NNT, NR0B1, NR3C1, NR3C2, OCRL, POR, PRKAR1A, RRAGD, SCNN1A, SCNN1B, SCNN1G, SEC61A1, SLC12A1, SLC12A3,
SLC26A3, STAR, TERT, TP53, TRAPPC11, TXNRD2, WNK1, ZNRF3
